Organism: Homo sapiens
Source: Enrichr library CellMarker 2024
Set type: marker genes of a cell type
Resource: http://bio-bigdata.hrbmu.edu.cn/CellMarker/

Genes (22):
CD244 CD33 CD34 CD44 CD47 CD7 CD93 CD96 CLEC12A CXCL12 CXCR4 DCLK1 DPP4 HAVCR2 IL2RA IL3RA MYC NCAM1 PGAP1 PROM1 TEK THY1

Gene set: Cancer Stem Cell Blood Human
